SMIM17 (Homo sapiens): relations recorded in curated interaction databases

SMIM17 interacts with DCUN1D1 (BioGRID) [PMID 21145461].